Disease: Sinus bradycardia
Species: Homo sapiens
Database: DisGeNET, all sources
UMLS: C0085610
Class: Pathologic Function

Score 0.1 to 0.3 (22):
- ANK2 (ankyrin 2)
- CALM1 (calmodulin 1)
- CALM2 (calmodulin 2)
- CAV3 (caveolin 3)
- COL2A1 (collagen type II alpha 1 chain)
- KCNE1 (potassium voltage-gated channel subfamily E regulatory subunit 1)
- KCNH2 (potassium voltage-gated channel subfamily H member 2)
- KCNJ5 (potassium inwardly rectifying channel subfamily J member 5)
- KCNQ1 (potassium voltage-gated channel subfamily Q member 1)
- SCN4B (sodium voltage-gated channel beta subunit 4)
- SCN5A (sodium voltage-gated channel alpha subunit 5)
- SCN10A (sodium voltage-gated channel alpha subunit 10)
- SLC20A2 (solute carrier family 20 member 2)
- SNTA1 (syntrophin alpha 1)
- NOS1AP (nitric oxide synthase 1 adaptor protein)
- KCNE2 (potassium voltage-gated channel subfamily E regulatory subunit 2)
- HCN4 (hyperpolarization activated cyclic nucleotide gated potassium channel 4)
- AKAP9 (A-kinase anchoring protein 9)
- TRDN (triadin)
- POPDC1 (popeye domain cAMP effector 1)
- TNNI3K (TNNI3 interacting kinase)
- PRKAG2 (protein kinase AMP-activated non-catalytic subunit gamma 2)
